Ogt (O-linked N-acetylglucosamine (GlcNAc) transferase (UDP-N-acetylglucosamine:polypeptide-N-acetylglucosaminyl transferase))
Mus musculus, TFLink, small- and large-scale evidence

Targets (1761):
Cdkn1a Wnt11 Crebl2 Susd6 Slc25a20 Lrrfip1 Sirpa Cpsf6 Itpripl2 Ncdn Nfkb2 Dusp1 Foxo6 Oxnad1 Rprd1a Ppargc1b Tmem171 Sh2b3 Meig1 Vsir Wwc2 Edem2 Hectd4 Fgfrl1 Mllt11
Ctu2 Mrpl57 Lcorl Rbx1 Yrdc Ddx51 Lrrc14 Map2 Nup50 Hes6 Heatr3 Nptn Aebp2 Efr3b Erg28 Insr Ywhae Rpl34 Plch1 Pls1 Caln1 Tspan3 Kndc1 Adgrl1 Spo11
Hcfc2 Snx8 Nectin3 Fcho1 Dgcr8 Plec Kdm7a Hp1bp3 Plekhm3 Dhx32 Crat Nckap5l Smarcd3 Cspp1 Nudt9 Mtrr Slc25a29 Smc6 Dpm1 Slc6a7 Gemin4 Pibf1 Kcns1 Atp8b2 Nelfe
Ptges3 Wdhd1 Agl Ei24 AU040320 Pla2g12b Rapgef6 Armh3 Vipas39 Pdik1l Arhgap35 Cnnm3 Haus2 Wdr76 Mphosph8 Lpar3 Ccnt2 Foxk2 Med14 Rbms1 Rgs8 Galnt6 Pamr1 Phf24 Mpc1
Get4 Zfpl1 Tbrg1 Sod2 Lemd1 Hcrtr1 Tbca Kcnh3 Rangap1 Mtres1 Sccpdh Ankrd37 Rrm1 Bcl2l13 Mctp1 Tmco1 Sys1 Proca1 Diaph1 Pafah1b2 Gnb2 Cramp1 Rev3l Naa16 Ldb1
Pcmt1 Ppp2r3a Dll3 Ctnnb1 Pofut1 Ier5l Mvd Brca2 Trappc2b Yjefn3 Pabpc1 Eef1g St3gal2 Kif7 Atg9a Tmem131l Dcaf5 Larp1 Ubac2 Mtnd6 Aftph Cnppd1 Jade3 Nup214 Rsrp1
Gm10722 Psap Pwwp2a Hpca Atxn7l1 A930004D18Rik Snapin Golga4 Pithd1 Cyb5d2 Coq8b Rptor Cryzl1 Noto Ubtd1 Gm20431 Dolk Utp3 Zfp90 Prkar1a Lats1 Mbd4 Furin Itm2c Sar1a
Unc80 Cdh10 Scrt1 Nat8l Vax2 Oma1 Traf3 Kat6a Rusc2 Azi2 Plk5 Slc35a1 Smim14 Spg7 Dgkz Kif20b Wapl Rab3gap2 Erp29 Acaca Tdp2 Rexo5 Acaa2 Klhl10 Mtmr4
Ptch2 Zeb2 Abi2 Kpna1 Degs1 Bcl2l11 Als2cl Atrip Dvl1 Ppfibp1 Nr2f6 Abca3 Cacna2d2 Nfs1 Btg2 Zbtb7a Urgcp Klc3 Srcap Synrg Srpra Ptprk Tmem158 Endov Rap1gds1
Ccdc47 Acss1 Large2 Cd40 Cct3 Nup58 Amacr Akip1 St8sia3 Stmn1 Gm10719 Dusp23 Exo5 Rev1 Ckmt1 Umps Relb Rassf5 Txndc9 Slc25a3 Prkca Klf3 Pdgfc Cdk6 Bach2
Uba52 Polh Sntb2 Bcl7c Arap1 Lrch4 Foxp1 Cox5a Lpar2 Gm10801 Pkp1 Tmem229b D2hgdh Ncs1 Rcsd1 Strbp Hspe1 Nbeal1 Ankzf1 Setx Pomt1 Cdipt Dnm3 Arid3a Rab11fip1
Peds1 Arhgef37 Leng8 Tut4 Mpp3 Smo Rnf126 Gm29427 Micu1 Ubxn4 Gga2 Gm11168 Gpn3 Ldha Resf1 Tmem116 Wipi2 Ggnbp1 Mims1 Usp49 Kbtbd2 Epo Tbx3 Tsga10 Mrps33
Tamm41 Zfp560 Utp14b Atosa Zfp2 Dis3l2 Ndufa13 Clcn6 Cacna1d Dlgap1 Acsl3 Abca2 Six2 Zfp712 Panx1 Zmynd19 Cbx6 Galk1 Abcg2 Htra2 Tecpr2 Msl2 Egln3 Tor1aip2 Ccdc136
Sall2 Syde2 Max Ttc3 Eif3d Arvcf Stkld1 Ncoa5 Ccdc158 Fgd4 Coq7 Skic2 Pex14 Yipf5 Gtf2h1 Mtmr14 Vamp4 Gm10717 Cers2 B4galnt4 Shoc2 Naa20 Creld2 Myo9a Ptprz1
Gbx2 Heatr5b Slc6a16 Nr1d1 Dtl Atp6v1b2 Ercc6 Agtpbp1 Nudc Slc26a11 Ntn5 Atp1b1 Mtcl3 Lrsam1 Prmt7 Kcnc1 Usp21 Add3 Rgcc Ubqln1 Gen1 Tmem170 Gpd1l Mycbp2 Nabp2
Hipk2 Cdca5 Pik3c2a Cdc7 Sgsm3 Snx18 Aff4 Adcy7 Arpp19 Bnc2 Exosc8 Kcnq3 Hps5 Marchf7 Dbil5 Abcc5 Psma7 Pgap4 Pbx3 Socs4 Puf60 Zdhhc2 Rab35 Nol4l Atl2
Slain1 Ptcd1 Slc45a3 Ncbp1 Ppp2cb Dnmt1 Ankrd26 Sugp2 Ccdc71 Zfp518a Ppp1cb Usp10 Pds5b Pyroxd1 Cdh4 Alkbh5 Als2 Spopl Gnpat Ddx31 Smim29 Gpc4 Cmtr1 Tle2 Lrp12
Osbpl1a Cebpa Nek2 Lmnb1 Tnfrsf1a Cdk4 Cpeb3 Egr3 Erc2 Pigv Ubxn6 Gtf2e1 Fkbp4 Neurog1 Scrib Naa25 Acot7 Nfat5 Rnf26rt Klhl9 P4ha1 Zfp646 Gpi1 Donson Ncbp2as2
Senp8 Tc2n Tdrd9 Erich2 Atp6v1f Abl1 Senp3 Arhgap29 Sec14l1 Fzr1 Atp5mc3 Romo1 Ranbp2 Zfp12 Stag2 Sprtn Prdm6 Washc4 Reep6 Smarca4 Ptpa Cdkn2a Snap29 Pgk1 Oxsm
Sgsh Cnst Safb Dcun1d3 Atrn Gm9958 Galnt2 Pik3r1 Gorasp2 Tjp1 Dsn1 Ugdh Rnf14 Mafg Nuak1 Trim25 Znrf3 Farsa Retreg2 Csrp1 Krt72 St13 Glg1 Ccdc117 Grip1
S1pr1 Zfp148 Katna1 Ipo7 Map2k7 Dbn1 Pacc1 Tcta Col4a2 Trip4 Pcsk5 Mmaa Chst2 Anp32b Pradc1 Slc38a12 Usp20 Daglb Chchd7 Rnf111 Yeats2 Tsacc Rpp38 Bud23 Parp2
Mipep Dgcr6 Serac1 Csnk1a1 Rabl3 Ppfia1 Btbd6 Nfe2l2 Lonrf2 Fam168b Rasd2 Abcg8 Kirrel1 Cpped1 Shisa5 Ncbp2 Gtf2f2 Hebp1 Ascc3 Ap5m1 Gstz1 Tmie Dna2 Mapkapk3 Nfia
Camk1 Akap1 Ints3 Raly Gata5 Tbrg4 Zfp703 Tnpo2 Ptpru Rcan1 Cep126 Map6 Shfl Anapc2 Ccdc172 Dnaaf1 Rbm38 Pdia5 Rnf2 Clip1 Ift140 Riox2 Gpatch11 Josd1 Lonp2
Stx11 Chmp6 Coq5 Edn3 Tesk1 Ezhip Tubb5 Tmem198 Lsm1 Aldh16a1 Bad Styxl1 6430548M08Rik Selenos Rimklb Akt2 Cd47 Bhlhe40 Aatf Unc5b Atp6v0d1 Crtc2 Tbl2 Cnih3 Stam2
Serpine2 Mknk2 Ube2z Meis2 Abca17 Lrrc7 Zranb2 Recql4 Htra1 Klf9 Pcsk4 Zbtb21 Rab2a Uspl1 Iba57 Arih1 Mtch1 Dmrt3 Rfc1 Hmgn1 Ccdc9 Ptp4a2 Fv1 Gzf1 Pcbp2
Ndfip2 Slc35e2 Ndufab1 Mlxipl Zfp668 Cdon Phlpp1 Gpr137 Ubc Hdac5 Ube2n Exoc4 Cant1 Ciao1 Hnrnpl Zfand3 Unc5a Sh3bp5 F2r Apeh Hsph1 Arhgef26 Dhx29 Tmem74b Tle1
Arhgap27 Ilf3 Fam110a Nf1 Etv6 Parvg Ap1s1 Klhl22 Anapc4 9430015G10Rik Lsm7 Foxo3 Nomo1 Crkl Erc1 Khk Socs2 Akt3 Atp2a3 Bid Atp13a3 Ggnbp2 Ube2g2 C2cd2 Carhsp1
Taf11 Rfx4 Tfeb Eif5b Jak1 Mterf3 Sh3gl2 Ago1 Anks1 Mycbp Nedd4 Mapt Eif4a3 Cda Tbc1d20 Zfhx4 Supt16 Kcnab2 Bag2 Zfp292 Uimc1 Meak7 Sdf4 Pitx1 Tax1bp3
Macrod2 Phldb1 Usp43 Mtrex Dvl3 Ripk1 Cdc42se1 Ago4 Rab43 Utp4 Garin5a Xpot Chtf8 Cul3 Gss Atp23 Suco Depdc1b Stip1 Trmt1l Ppp1r13l Hivep2 Agap3 Tmem38b Tmx3
Slx1b Yif1b Uqcc2 Cnot3 Sun2 Bag3 Pygo2 Tbc1d5 Snapc2 Gnai2 Ddx42 9530068E07Rik Gm21985 Mfn1 Taok3 Spag5 Cad Fblim1 Nup85 Cops8 Nolc1 Mocs3 Mapk8ip3 Slc25a30 Thop1
Usp35 Natd1 Pou2f1 Pelp1 Fanca Hspb1 Abca5 Ankrd46 Dhx33 Crlf3 Faf1 Zc3h14 Tex264 Pim3 Mrps23 Faim Ube2l6 Nat9 Brpf3 Jag1 Dbnl Smc5 Cep135 Polr3gl Stt3b
Kansl1 Fau Dnaja1 Tax1bp1 Srm Sgk3 Plaat5 Cxxc4 Rfc4 Wfdc3 Dnai1 Rap1gap Svop Ubn1 Mpc2 Cited2 Nfe2l1 Med26 Zgpat Hspbap1 Atp6v1c1 Sort1 Ksr2 Clpx Dusp12
Plaa Rhot1 Ss18l1 Brd2 Tmem132a Cog6 Pdlim3 C1ql1 Nynrin Rad23b Prps1l3 Ubb Crmp1 Atp6v1h Lima1 Trp53inp2 Ssna1 Zfp467 Ift54 Reep5 Braf Emc10 Zfyve16 Lats2 Hspa1a
Foxf1 Lrrc57 Trp53bp2 Trim7 Psmg2 Rusc1 Dennd2a Lypd6 Zfand2a Radil Fhl3 Rnf166 Gm10715 Cxxc5 H2-Q6 Baiap2 Mapkapk2 Zscan29 Klf13 Fbxw2 Hsdl1 Hoxc6 Rnf44 Fbxw8 Trp53
Erbb3 Tbkbp1 Ptpn13 Igf1r Zfp438 Sorl1 Zfp282 Pfkfb2 Bsg Ddx25 Derpc Aldh1a2 Lhcgr Tram1 Napb Dbndd1 Gtf2e2 Atp10d Noc2l B4galt7 Ppp1r2 Ube2q1 Rchy1 Aldh18a1 Ing5
Cdiptos Pex11a Zc3h18 Hapln4 Alg12 Ppl Npcd Gadd45g Pdcd6 Map4k4 Arap2 Aagab Ska3 Ap3m1 Ccdc107 Ep400 Mier2 D930048N14Rik Wee1 Myo10 Arid3b Tgfbrap1 Tubgcp4 Uqcc4 Calm3
Socs5 B3galt6 Dcaf12 Nfkbie Bola2 Gm7008 Rnmt Dlgap3 Pafah1b1 Agap1 Pik3r3 Alyref Cbx8 Ankrd17 Rasgef1b Cmip Tpbg Dux Sox21 Scamp4 Spcs1 Ephb6 Ptpn4 Tex30 Khdrbs1
Tunar H2az2 Ccdc126 Brd10 Sema4b Perp Dnm1l Slc25a1 Baz2b Pacs1 Tmed4 Patz1 Wac Gm10720 Washc1 Cdan1 Tstd2 Ilk Phlda1 Amer3 Samhd1 Vps28 Emb Ap1m1 Rabl2
Unk Adamtsl5 Purg Ankrd12 Adarb1 Spns2 Tada1 Dennd6a Ulk1 Slc35c1 Nrxn2 Ndrg3 Atf6b Cep152 Rrp8 Trps1 Fosb Rgl1 Trpc4ap Clasrp Slco5a1 N4bp2l1 Gna15 Slc12a5 Wdr82
Cbx2 Amotl2 Pde8a Ablim1 Lrp2 Hmces Tmem86a Mcoln1 Ppp1r16b Rsad1 Lrrc51 Apbb2 Ykt6 Gsap Sucla2 Arfgap3 Rad54b Cers6 Hnrnpr Zfp451 Septin8 Aldh7a1 Med17 Acot13 Celf6
Ptdss2 Pus3 Katnbl1 Yars1 Limk2 Rbpms Nlgn2 Ptma Clstn2 Smim13 Nt5c3b Nup153 Hormad2 Pik3c2b Gatad2b Ppp1r3c Sptb Ell Hspa5 Gm42878 Rsph10b Ptbp3 Plpbp Tdrd1 Coa5
Col4a1 Map1a Sun1 Npas2 Adamts5 Zbed4 Gfpt1 Kcnn2 Sema6a Tvp23b Cks2 Ngly1 Uqcrc1 Dusp5 Tti1 Eri2 Ano1 Fank1 Tmem123 Lzts3 Gan Etnk2 Kctd17 Spag4 Hlf
Atg10 Atf5 Clptm1l Plod2 Gtf2a1 Hspa8 Bmf Msantd3 Spint1 Adamts20 Brk1 Zbtb9 Phldb2 Vars1 Tsc22d2 Rhod Dagla Hes1 Irf2bpl Ints1 Ncam1 Stx1a Fam219a Foxh1 Tbc1d9
Cilk1 Cdc34 Tfb2m Kifc1 Ccdc92b Cdh2 Vdr Anapc10 Zfp786 Osbpl10 Phyh Ift122 Akap8 Morc2a Ociad2 Hspbp1 Pex10 Wdsub1 Phf13 Sec24a Glyr1 Srebf2 Rras2 Lrrc75a Tor1aip1
Nckipsd Hsp90ab1 N4bp3 Trabd Vamp3 T Jakmip1 Rffl Neurl1a Tbc1d15 C1ql4 Slc35f2 Bin1 Med11 Ints7 Sf1 Npl Ptk2 Xpo5 Zzef1 Slc12a6 Slc7a6os Kcnk12 Uck1 Cttn
Ywhaz Rnf41 Senp7 Ubald2 Dnajc30 Ubqln4 Rab34 Exosc7 Upf1 Celsr1 Ttll4 Lamb2 Ttc7 Golm2 Nphp3 Camsap2 Afap1 Sde2 Aspm Xpr1 Zfp791 Hbp1 Paxbp1 Capn15 Slc66a3
Pi4ka Zdhhc3 Cenpt Cnih4 Csk Ppp3r1 Ube2i Appl2 Mypop Niban2 Gab1 Mcur1 Tmem127 Ppp2ca Rtf1 C1qbp Rpl12 Sema4c Col8a2 Hnrnpa2b1 Tspoap1 Nup133 Mapk1ip1l Sptlc2 Rbm15b
Usp12 Pdia3 Snn Gmcl1 Pdpk1 Mia3 Kcnh2 Epas1 Gpbp1 Cpne9 Nup188 Kctd9 Kif26a Plpp2 Nudt8 Snap91 Sipa1l1 Rwdd3 Paox Depdc7 Trnau1ap Ss18l2 Phospho1 Sp6 Cdc42
Ypel1 Snx7 Rab1b Fkbp1b Capza2 Timm22 Slc25a31 Cd63 Sox12 Rcc1l Cbx4 Ahsa1 Snrpa1 Pcbp4 Mrpl20 Ppp1r1a Lrfn5 Fignl1 Noc4l Atp6v0b Reln Sec31a Pdgfra Riok2 Pbk
Rbm22 Dpp9 Hps6 Miip Emc6 Shank1 Sppl3 Nphp4 Bahcc1 Stk3 Alg5 Mtdh Fosl1 Mboat2 Fbxo9 Inafm2 Dcun1d4 Rreb1 Fgfr3 Chmp7 Grina Fzd3 Dis3 Pih1d1 Flywch1
Zfp629 Cops5 Ipo13 Tmem39b Trim14 Kpnb1 Dstyk Mms19 Dlc1 Uba6 Nek9 Mthfr Dazl Zfyve27 Lrp1 Fbrsl1 Aifm1 Efcc1 Mael Mfap1b Mob3c Ttc16 Sft2d2 Tubgcp3 Pigp
Exoc8 Cyb561d1 Mapkapk5 Cdca2 Snap23 Glcci1 Castor1 Gtf2h5 Phf21b Lgi3 Pitx3 Rcbtb1 Ythdf2 Uso1 Dido1 Chuk Ube2d3 Tmem59l Tulp2 Ints6 Fam241a Irf2bp1 Cxxc1 Srsf1 Enc1
Dnpep Tgfb3 Tspan9 Dennd1a Clcn2 Hspa1l Eif4e2 Sos1 Rtkn Hsp90aa1 Exoc6b Ctdspl2 Lpcat3 Dipk1a Ube2k Pias3 Hbs1l Aip Fbxo24 Cthrc1 Stat5a Dffa Slc44a3 Ncoa2 Surf4
Eif5 Ccnf Nbeal2 Rarg Tef Adcy3 Dnajc9 Rae1 Crtc1 Mff Pgrmc2 Psen1 Wrn Zbtb4 Suds3 Znrf1 Mad2l2 Pnma8b Kiz Mob1a Anapc11 Camk1d Ube3c Borcs5 Opa1
Egr4 Ing1 Sdc4 Vdac2 Srrm2 Fam178b Mylip Dpep3 Auts2 Dynll1 Nrf1 Phactr4 Gatad2a Thap12 Chordc1 Itga2b Mipol1 Casz1 Abcg1 Gpc2 Polr3c Birc5 Stk33 Mcrip2 Snhg11
Tcf7l2 Saysd1 Zfp580 Ddx17 Zbtb17 Ptpn6 Ccdc171 Ttc4 Plekhg4 Slc4a11 Gpatch2l Calm1 Itsn1 Gpr68 Polr2h Gne Draxin Ahdc1 Dap Zfp637 Pax7 Rgs7 Eef2k Kansl1l Lrrc61
Zmiz1 Ndc1 Pyurf Pik3cd Nrm Zbtb35 Mrpl2 Mall Lsm14b Actn4 Slc61a1 Thrap3 Rprd1b Bicd2 Abhd3 Kctd21 Tbc1d14 Ncln Calm2 Ost4 Dhx16 Sec24b Adpgk Adgra3 Mdh2
Sox8 Aph1c Abce1 Smad4 Henmt1 Txnrd2 Fhip1b Safb2 Lyrm1 Apc Disp3 Kras Zfp639 Mrpl45 Tent4a Ppp1r12b Tmem126b Nup93 Osbpl5 Tbc1d8 Ccnl1 Snupn Mfap1a Por Unc50
Tut7 Dab2ip Ehmt1 Atp5f1d Dnajb1 Syncrip Senp5 Fgf9 Rabep1 Tent2 Fscn1 Tmem237 Atf7ip Papola Rabgap1 Spmap2l Pgm2l1 4930404H24Rik B4galt2 Epb41l5 Atg5 Nol11 Srrt Sec14l2 Nutf2
Usb1 Ccdc160 Tet3 Edem1 Rell1 Ehbp1l1 Cpsf4 Rgs22 Rgl2 Zfp382 Armc6 Per3 Plagl2 Vezf1 Hps4 Osbp2 Tollip Sltm Ccnq Cbarp Trrap Atxn7l2 Prkag2 Spaca1 Gdf6
Lin28a Cfap97 Spice1 Arhgef40 Fam216a Sfi1 Coro6 Katnal1 Ate1 Zbtb18 Crb3 Rtn4rl2 Nfix Sncb Wdr93 Tmcc3 Xpo7 Maneal Rnf115 Dnajc14 Serbp1 Dhrs13 Sars1 Strip2 Slc35b4
Phax Mrpl30 Timm44 Rpia Xkr8 Uhrf1 Ogfod2 Psip1 Ckap2l Lamtor3 Bag4 Tmem132b Mxi1 Dym Tada2a Stag3 Ubl3 Aktip Swt1 Dph3 Rnf38 Rnf39 Ly6k Tnip1 Phf23
Sfmbt1 Dpf1 Itgb1 Hikeshi Snrnp48 Abcg5 Nadk Pxk Lrrc1 Kdm1a Map7d1 Birc2 Mitd1 Tirap Tmem167b Ebpl Afg3l2 Ptpn23 Tmem147 Nsd3 Pcgf1 Dock7 Tfrc Tedc1 Hdgf
Arfrp1 Ptpn9 Hspd1 Eno1 Sod1 Mrps15 Cmc2 Prm2 Aqp3 Fitm2 Ash2l Srrd Gm43552 Plcg1 Hspa4l Chpf Pdlim7 Mageb3 R3hdm2 Dcaf6 Fus Ddx27 Ldlrad4 Flcn Cage1
Map3k12 Prkag1 Gsn Git2 Chic1 Erlin1 Fastkd3 Clu Mcrs1 Zfp423 Fam98a Maml3 Acer2 Ehd2 Tfdp2 Rere Ubxn7 Mrpl49 Plag1 Rhoa Ccnd3 Ogdhl Ube2g1 Thy1 Zfp652
Disp2 Rnf216 Sf3a3 Pdzrn3 Dennd2b Pak1ip1 Gtf3c4 Kpna2 Abtb1 Tshz3 Exoc5 Lef1 Srpk1 Mib2 Ddx59 Oaf Josd2 Fmo4 Rmdn3 Zscan25 Skap2 Lamtor2 Tgif2 Ctnna1 Wdr70
Atg16l2 Pgls Atp1b3 Pthlh Lamp1 Hspa1b Rala Mapk14 Comt Slc66a2 Pogz Denr Med9 Odad1 Rgs16 Zbtb41 Zfp326 8030474K03Rik Tmem260 Polr2f Cdx1 Prkab2 Ppp4r2 Dipk1b Sez6
Cav2 Anxa2 Fam167a Scp2 Klhdc8b Six5 Cinp Asrgl1 Stk39 Jcad Ptp4a1 Msx1 Copg1 Clgn Ifrd2 Ebf4 Catsper2 Cct4 Tsku Mtss2 Irf2 Chst12 Arhgef19 Ormdl3 Elfn2
Adad1 Ttll5 Morn2 Epha1 Ltbp4 Tapbp Med12 Gpc1 Dyrk1a Cep95 Sgpl1 Elk4 Cdyl Nsf Iqch Nfib Pcbp1 Slc4a4 Wdr45b Derl1 Arpc2 Pdlim5 Dnttip1 Tpt1 Litaf
Foxp4 Zfp788 Zfp787 Dlgap4 Sox5 Chek1 Xpnpep3 Ust C2cd4c Gm43720 Slc27a4 Kazn Tle6 Azin1 Senp2 Csnk1g1 Mmgt2 Dyrk1b Birc6 Heatr5a Rims2 Sycp1 Ddit3 Ptpn3 Copb1
Arl4a Fam193a Mafk Usp32 Chd1 Banp Trp53inp1 Cisd1 Tsn Fam222b Pdrg1
